GO term: regulation of cell-cell adhesion mediated by cadherin
Species: Danio rerio
Database: Gene Ontology annotations
Description: Any process that modulates the frequency, rate or extent of cell-cell adhesion mediated by cadherin.
Identifier: GO:2000047
Parent terms: is a regulation of cell-cell adhesion
Regulates: regulates cell-cell adhesion mediated by cadherin
Child terms with annotated genes: negative regulation of cell-cell adhesion mediated by cadherin (1)
Aspect: biological process
Evidence codes: IMP mutant phenotype

Genes annotated directly (2):
- htt (huntingtin): acts upstream of or within, IMP PMID:22466506
- flot2a (flotillin 2a): acts upstream of or within, IMP PMID:28225561

Further genes annotated to more specific terms (1):
nexmifa
